regulation of behavior
Homo sapiens, Harmonizome dataset GO Biological Process Annotations 2015

Any process that modulates the frequency, rate or extent of behavior, the internally coordinated responses (actions or inactions) of whole living organisms (individuals or groups) to internal or external stimuli. (Gene Ontology, GO_0050795)

Link: http://amigo.geneontology.org/amigo/term/GO:0050795
Set type: biological process

Genes (183):
ADA, ADAM10, ADAM17, ADGRA2, ADORA1, AGER, AGRP, AHI1, AIF1, ALB, ANGPT2, ANKRD26, ARRDC3, ARTN, AZU1, BMPR2, C1QBP, C3AR1, C5, C5AR2, CALR, CAMK1D, CCL19, CCL2, CCL21,
CCL3, CCL5, CCL7, CCR1, CCR2, CCR4, CCR7, CD74, CDH13, CFAP20, CHRNB2, CMKLR1, CNR1, CNTNAP4, CREB3, CRH, CRHR1, CXCL1, CXCL10, CXCL11, CXCL12, CXCL13, CXCL2, CXCL3, CXCL5,
CXCL6, CXCL8, CXCL9, CXCR2, CXCR4, DLG4, DRD2, DRD3, DSCAM, EDN1, EDN2, EDN3, EDNRA, EFNB2, ELANE, F2RL1, F3, F7, FGF1, FGF10, FGF16, FGF18, FGF2, FGF4, GAS6,
GHRH, GHRL, GJA1, GREM1, HCRTR1, HCRTR2, HOXA1, HRG, HSPB1, HTR1A, HTR1B, HTR1D, HTR2A, HTR2B, IL16, IL23A, IL4, IL6, IL6R, INS, ITGA2, JAM3, KDR, LBP, LPAR1,
LYN, MC1R, MC4R, MDK, MEF2C, MEGF8, MET, MMP28, MPP1, MTUS1, NCKAP1L, NLGN1, NOD2, NOTCH1, NPY2R, NR2C2, NRP1, NRXN1, NTF3, NTRK3, PADI2, PDGFB, PDGFRA, PDGFRB, PER3,
PF4, PF4V1, PLA2G7, PLXNA3, PLXNA4, PPBP, PPM1F, PRKCA, PRKD1, PRKD2, PTGDS, PTK2B, PTPN2, PTPRJ, PTPRO, QRFP, RAC1, RAC2, RARRES2, RELN, RETN, ROBO1, ROBO2, S100A14, S100A7,
S1PR1, SCG2, SEMA3A, SEMA3F, SEMA5A, SERPINE1, SGIP1, SLIT1, SLIT2, SMAD3, STRA6, STX3, STX4, TACR3, TGFB1, THBS1, THBS4, TIRAP, TMEM102, TNFSF14, TRH, UCN, USP14, UTS2, UTS2R,
VEGFA, VEGFC, VEGFD, WNT3, WNT3A, WNT5A, XCL1, ZNF580
